sodium-independent organic anion transport
Macaca mulatta, Gene Ontology annotations

The directed, sodium-independent, movement of organic anions into, out of or within a cell, or between cells, by means of some agent such as a transporter or pore.

Identifier: GO:0043252
Parent terms: is a transmembrane transport
Aspect: biological process
Evidence codes: IBA biological aspect of ancestor

Genes annotated directly: involved in, IBA (12):
SLCO1B3, SLCO5A1, SLC22A6, SLCO2B1, SLCO4A1, SLCO4C1, SLCO2A1, SLCO6A1, SLCO1A2, SLCO1C1, SLC75A1, SLCO3A1
